ZNF322 (zinc finger protein 322)
Homo sapiens, ChEA3 tissue library, lymphatic

Content: genes co-expressed with the factor in samples of this tissue

Co-expressed genes (300):
SLC30A5, SRP54-AS1, NUDT3, TBC1D14, CENPBD1P, SCAMP1, OR2C3, HAPSTR1, RP11-55J15.2, RP11-50E11.2, RP11-104G3.2, CCDC196, RP11-23J9.7, ROCK1, RP11-403I13.9, RP11-69H7.2, SEPTIN14P19, RP11-403I13.4, PFN1P6, RBBP4P2, SEC22B, RP11-23J9.6, AC004381.8, RP11-458D21.5, XXBAC-BPG32J3.20,
RNY4P13, PKD1L3, PPP1R2P1, GPR79P, EFR3B, PFN1P3, XX-FW81066F1.2, STRIP1, ABHD16A, AP005242.1, AC000095.12, ALX3, RPS21P4, ADRB3, BP-2171C21.2, OR5BK1P, TSTD3P, C16orf82, RP11-266K4.1, MGAT2, H3P4, CST13P, PDPK2P, INHCAP, SYNJ2BP-COX16,
RP3-461F17.3, REP15, CR848007.2, UBXN8, RP11-407P15.1, ULK4P2, CTD-2666L21.1, ST3GAL1P1, AC025263.3, RP13-210D15.9, RP11-1223D19.1, AC010547.9, GLUD1P2, RP11-236F9.2, RP11-262H14.11, AC016582.2, PDZK1P1, TUBA3C, RP13-33H18.1, CYP4F25P, PRSS51, ERVMER34-1, LINC00674, RP11-453E17.3, JRK,
ADAM7, RP11-382B18.5, RP11-402G3.3, MRPL35P3, TP53TG3D, CXorf51B, BMS1P4, ADAM20P1, RP11-756A22.7, OR2A1, CSPG4P5, RP11-505K9.4, RPL23AP34, PSPC1P1, RPL23AP87, RP11-74M13.5, DEFB109D, ZBTB45P1, YTHDF3, ZFP90, ANKRD20A3P, BPI, AC007272.3, NUPR2, PPP1R2,
DPY19L4, KCNJ13, AF011889.5, RP11-113D6.10, RP11-84A14.6, GNRHR, BMS1P21, ANKRD20A5P, LRRC37BP1, SMURF2P1, PRM2, RP11-574E24.3, RP11-690I21.3, INSL6, CCDC150P1, RP11-27I1.4, CATSPERZ, RP5-937E21.8, ZCCHC18, TAOK1, PAIP2, PDPK1, LRRC7, FTCDNL1, MLEC,
SUGT1, AC096579.13, LINC03124, AC009120.3, GCSHP3, HCG27, RP11-474N8.9, TRGV1, NKX6-2, CCDC192, CT83, DEFB109A, RP11-111F5.5, PTCHD3P1, ZNRF2P2, TAS2R1, TPTE, H2BC1, SERGEF, RP11-553K23.2, RP11-755J8.1, EAF1, RP11-369J21.13, HSFY2, PPP1R2B,
RP4-758J24.4, PDXDC1, ESRRAP2, RP1-172H20.4, ZNF518A, OR7E47P, TMC3, RP13-512J5.1, PTEN, SUGT1P1, NBPF1, RP11-249L12.1, RP11-495P10.10, TRPC5OS, RP11-250H24.2, AC093642.5, RP11-322N21.2, ST7, CEP164P1, GS1-259H13.13, L3HYPDH, RP11-108M9.5, TSSK1B, AC092651.1, AC005779.2,
CSPG4P11, CCDC180, ANKRD18CP, ATE1OSP, RPSAP65, SULT1A2, RP11-244E17.1, RAB28P5, RP3-511B24.5, RP11-343C2.7, AC010980.2, ZFP92, PDPR, ALG1L2, MICE, VPS11, RP11-402G3.5, CC2D2B, SMIM10L2B, ZNF267, CSPG4P10, XXBAC-BPG181B23.6, TUBA3E, BMS1P7, C1QTNF9B,
RP11-504P24.3, PFN1P4, AC144568.4, RP11-211N8.3, CH17-270A2.2, BMS1, RP11-697N18.3, FAM187A, CD99P1, RP11-145E5.5, ARMH4, POLDIP2, RP11-295P9.13, BEND3P3, TMEM191B, POLR1HASP, AC023908.1, SUGT1P3, RTL1, AC007875.2, KNOP1, NPPA, RP11-611O2.3, RP11-1036E20.7, AC008694.3,
RP11-141C7.2, RFX4, RP11-894J14.5, RP11-848G14.2, RNASE2, RP11-213G2.1, ZNF883, DCAF8L2, E2F4, RP11-6B6.3, SMIM2, INCA1, MATN1, RP11-795F19.5, SNX18P3, ERCC4, ERMAP, RP11-343C2.9, CPT2, ULK4P1, CCDC197, RPL23AP53, RP1-152L7.5, STXBP5, RP11-403P17.5,
ZNF705EP, RNASE11, C6orf47, RP11-177B4.1, NR2E3, RP11-763B22.3, CSAG3, RP11-294C11.11, GS1-114I9.3, CASP8AP2, IFT70B, WASHC2EP, BX004987.1, RP11-307F22.2, ZDHHC4, OR4N2, LRRC8B, FAM91A1, HCG22, TMEM191A, RP11-123K3.4, VMA12, RP1-37E16.12, PARG, CCPG1,
ANKRD20A1, ZNF761, KCTD11, MRPS31P4, CTD-2547E10.6, UOX, BMS1P3, LINC00680, ACSM4, DCP1A, RP11-368M16.7, RP11-353N4.5, RP5-1059H15.1, GS1-600G8.4, RFPL1, NBPF5P, CH17-478G19.2, NOL12, FRG2KP, SNX18P26, RP1-172N19.1, EIF4ENIF1, RP11-215A19.2, TPTE2P2, TRIOBP
